microRNA set: chr8 45746948 45798346
Species: Rattus norvegicus
Database: miEAA, miRBase Cluster precursor

microRNAs (4):
- rno-let-7a-2
- rno-mir-3596a
- rno-mir-125b-1
- rno-mir-100
